Decreased B Cell Number MP:0005017
Mus musculus, Enrichr library MGI Mammalian Phenotype Level 4 2024

Set type: genes associated with a phenotype
Resource: http://www.informatics.jax.org/

Genes (219):
Rac2, Flt3l, Dnajc11, Spns2, Rpl22, Wbp1l, Paxx, Sppl2a, Psmb10, Cd79b, Pgm3, Mefv, Tnfsf15, Ikbkb, Elmo1, Rag2, Lbr, Ikzf1, B3gnt5, Kmt2e, Cr2, Msn, Pole3, Fli1, Ptprc,
Rasgrp3, Dsg3, Il2rb, Sesn1, Ets1, Ikbkg, Prkch, Pepd, Arid4a, Tshr, Ociad1, Nfkbib, Tg, Hprt1, Zbtb1, Bmal1, Mfsd2b, Cd22, Mysm1, Bcl10, Dck, Dkc1, Lig4, Spi1, Prkcb,
Bach2, Cds2, Akap13, Agtpbp1, Scmh1, Cd79a, Kmt2a, Prkdc, Pou1f1, Zbtb7a, Eps15, Rras2, Cbfb, Clec10a, Akap9, Marchf9, Lyn, Fos, Polm, Ptpn2, Kl, Mfap2, Zfp335, Stat1, Bcl3,
Pou2f2, Flt3, Slc1a5, Shcbp1, H2ax, Irf8, Jak1, Gfi1, Zfyve16, Xrcc6, Itgal, Tcf3, Aff1, Rassf2, Ebf1, Kdelr1, Fzd9, Nkx2-3, Il7, Ppp1r18, Snrnp40, Smarcal1, Cxcr4, Myb, Fes,
Nckap1l, Hcls1, Cxcr2, Tnfrsf13c, Nfkb2, Tcirg1, Pax5, Ptpn6, Sh2b3, Mpzl2, Fgl1, Vav2, Ccr6, Chst1, Cd5, Tlr4, Trp53bp1, Runx2, Klhl6, Mtor, Itgb2, CCL21, Hax1, Tnfrsf11a, Atp11c,
Mecom, Kit, Socs1, Cux1, Map3k14, Arhgef1, Ighm, Macroh2a1, Crbn, Dock2, Chrnb2, Rnf8, Madcam1, Asxl1, Mybl1, Plcd1, Cd72, Ep300, Fas, Pik3cd, Dock10, Asah1, Col10a1, Kat6a, Inpp5d,
Esr1, Hells, Acsl3, Arhgdib, Rasa3, S1pr1, F3, Syk, Itga4, Abl1, Micu1, Sgpl1, Btk, Relb, Galnt1, Crebbp, Pdia6, Coro1a, Npy1r, Rasgrp1, Prkcz, Jak3, Tcf12, Blnk, Lyl1,
Il7r, Sfn, Pou2af1, Nup98, Lrrc8a, Cd74, Nfkbia, Igll1, Rras, Gcnt2, Rag1, Nedd4, Elmod1, Fubp1, Pik3r1, Rad50, Sharpin, Galr2, Stk4, Cdh17, Nr3c1, Was, Fus, Ikzf3, Csf1,
Crlf2, Tle4, Slc33a1, Arid3a, Trib2, Rgs13, Pole4, Tnfsf13b, Tnip1, Cycs, Cd40, Fasl, Tmem127, Mras, Msi2, Itgb7, Duoxa2, Bcl2, Cd19
